GO term: Slx1-Slx4 complex
Species: Xenopus laevis
Database: Gene Ontology annotations
Description: A heterodimeric protein complex that possesses an endonuclease activity that specifically cleaves certain types of branched DNA structures; because such structures often form during the replication ribosomal DNA (rDNA) repeats, the complex plays a role in the maintenance of rDNA. The subunits are known as Slx1 and Slx 4 in budding and fission yeasts, and are conserved in eukaryotes.
Identifier: GO:0033557
Parent terms: is a nuclear protein-containing complex; part of nuclear chromosome
Aspect: cellular component
Evidence codes: IEA electronic annotation

Genes annotated directly (2):
- slx4.L (SLX4 structure-specific endonuclease subunit L homeolog): part of, IEA
- slx1a.L (SLX1 homolog A, structure-specific endonuclease subunit L homeolog): part of, IEA
